Relations of Homo sapiens TTLL6 in MSigDB transcription factor motif sets, through Pathway Commons

TTLL6 has its expression controlled by CEBPA; FOXF2; HNF1A; HOXA3; HOXA4; JUN; MAZ; MYOD1; PRRX2; TCF3; ZEB1.